Relations of Homo sapiens DNASE1 in MSigDB transcription factor motif sets, through Pathway Commons

DNASE1 has its expression controlled by ESRRA.